# embryonic morphogenesis

Organism: Mus musculus
Source: Gene Ontology annotations
Aspect: biological process
Further genes annotated only to more specific terms: 640
Evidence codes: IBA biological aspect of ancestor; IEA electronic annotation; IGI genetic interaction; IMP mutant phenotype; ISO sequence orthology; ISS sequence or structural similarity

The process in which anatomical structures are generated and organized during the embryonic phase. The embryonic phase begins with zygote formation. The end of the embryonic phase is organism-specific. For example, it would be at birth for mammals, larval hatching for insects and seed dormancy in plants.

Genes annotated directly (20):
- Bmp4 (bone morphogenetic protein 4): acts upstream of or within, IMP PMID:15716346
- Bmp8b (bone morphogenetic protein 8b): involved in, IMP PMID:10894154
- Bmpr1a (bone morphogenetic protein receptor, type 1A): acts upstream of or within, IMP PMID:15716346
- Cdon (cell adhesion associated, oncogene regulated): acts upstream of or within, IGI with Gas1 PMID:17504941
- Dact1 (dishevelled-binding antagonist of beta-catenin 1): acts upstream of or within, IMP PMID:19701191
- Ext1 (exostosin glycosyltransferase 1): acts upstream of or within positive effect, IMP PMID:10926768
- Flrt3 (fibronectin leucine rich transmembrane protein 3): involved in, IMP PMID:18448090
- Flt1 (FMS-like tyrosine kinase 1): involved in, IMP PMID:7596436
- Gas1 (growth arrest specific 1): acts upstream of or within, IGI with Cdon PMID:17504941; IMP PMID:17504941
- Gata4 (GATA binding protein 4): acts upstream of or within, IMP PMID:9136932; IMP PMID:9136933
- Gli3 (GLI-Kruppel family member GLI3): acts upstream of or within, IMP PMID:8387379
- Hnf1b (HNF1 homeobox B): involved in, ISO
- Htr2b (5-hydroxytryptamine (serotonin) receptor 2B): involved in, IMP PMID:9165122
- Shh (sonic hedgehog signaling molecule): acts upstream of or within, IMP PMID:16492970; IMP PMID:17881493
- Shox2 (SHOX homeobox 2): acts upstream of or within, IMP PMID:16141225
- Tmed2 (transmembrane p24 trafficking protein 2): involved in, IMP PMID:20178780
- Ybx1 (Y box protein 1): involved in, ISS
- Ythdf2 (YTH N6-methyladenosine RNA binding protein 2): involved in, ISS
- Zeb1 (zinc finger E-box binding homeobox 1): acts upstream of or within, IGI with Zeb2 PMID:16598713
- Zeb2 (zinc finger E-box binding homeobox 2): acts upstream of or within, IGI with Zeb1 PMID:16598713

Genes annotated directly: involved in, IEA (10):
AI597479 Dll1 Fbn2 Itga4 Itga8 Megf8 Pdx1 Rara Rarb Rarg

Genes annotated directly: involved in, IBA (6):
- Eya4 (EYA transcriptional coactivator and phosphatase 4)
- Rock2 (Rho-associated coiled-coil containing protein kinase 2)
- Msx2 (msh homeobox 2)
- Msx1 (msh homeobox 1)
- Msx3 (msh homeobox 3)
- Rock1 (Rho-associated coiled-coil containing protein kinase 1)

Identifier: GO:0048598
Synonyms: embryonic anatomical structure morphogenesis
Parent terms: is a anatomical structure morphogenesis; part of embryo development
Child terms with annotated genes: lens placode formation (2); inner cell mass cellular morphogenesis (3); trophectodermal cellular morphogenesis (3); auditory receptor cell morphogenesis (30); embryonic heart tube morphogenesis (71); pericardium morphogenesis (9); optic vesicle morphogenesis (2); gastrulation (171); embryonic body morphogenesis (10); neural plate elongation (4); morphogenesis of embryonic epithelium (182); neural fold bending (1); midbrain-hindbrain boundary morphogenesis (4); initiation of neural tube closure (1); otolith morphogenesis (6); floor plate morphogenesis (4); embryonic appendage morphogenesis (147); embryonic nail plate morphogenesis (4); inner ear morphogenesis (129); outer ear morphogenesis (9); middle ear morphogenesis (27); embryonic digit morphogenesis (74); embryonic organ morphogenesis (344); embryonic ectodermal digestive tract morphogenesis (1); embryonic foregut morphogenesis (11); embryonic hindgut morphogenesis (5); embryonic neurocranium morphogenesis (10); embryonic viscerocranium morphogenesis (10); semicircular canal morphogenesis (10); epiboly involved in gastrulation with mouth forming second (1); convergent extension involved in gastrulation (6); embryonic retina morphogenesis in camera-type eye (8); vestibular receptor cell morphogenesis (2); embryonic placenta morphogenesis (33); branching involved in labyrinthine layer morphogenesis (14); epithelial cell morphogenesis involved in placental branching (3); labyrinthine layer morphogenesis (28); mesodermal to mesenchymal transition involved in gastrulation (3); olfactory placode morphogenesis (4); cochlea morphogenesis (30); establishment of planar polarity involved in neural tube closure (2)
